guanylate cyclase activity (GO:0004383)
Homo sapiens, miEAA, GO Annotations indirect mature

microRNAs (125):
hsa-miR-412-3p hsa-miR-4649-3p hsa-miR-30c-2-3p hsa-miR-145-3p hsa-miR-6840-3p hsa-miR-4728-5p hsa-miR-6819-5p hsa-miR-30c-1-3p hsa-miR-3614-5p hsa-miR-1247-3p hsa-miR-6737-5p hsa-miR-6884-5p hsa-miR-6780a-5p hsa-miR-541-5p hsa-miR-4327 hsa-miR-6771-5p hsa-miR-6727-3p hsa-miR-4708-5p hsa-miR-6890-5p hsa-miR-5571-5p hsa-miR-6807-5p hsa-miR-939-3p hsa-miR-4735-5p hsa-miR-6791-3p hsa-miR-665
hsa-miR-6747-5p hsa-miR-483-3p hsa-miR-1228-3p hsa-miR-4770 hsa-miR-7846-3p hsa-miR-3917 hsa-miR-4722-5p hsa-miR-3689c hsa-miR-6808-5p hsa-miR-4633-3p hsa-miR-887-5p hsa-miR-330-3p hsa-miR-143-3p hsa-miR-944 hsa-miR-6883-5p hsa-miR-6500-3p hsa-miR-6852-5p hsa-miR-4701-5p hsa-miR-6874-5p hsa-miR-6783-3p hsa-miR-4775 hsa-miR-149-3p hsa-miR-4664-5p hsa-miR-6131 hsa-miR-320a-3p
hsa-miR-661 hsa-miR-664a-5p hsa-miR-6829-3p hsa-miR-608 hsa-miR-6512-5p hsa-miR-7106-5p hsa-miR-6742-3p hsa-miR-6893-5p hsa-miR-3116 hsa-miR-1343-3p hsa-miR-455-3p hsa-miR-3619-3p hsa-miR-3122 hsa-miR-3689a-3p hsa-miR-7977 hsa-miR-6861-5p hsa-miR-6746-5p hsa-miR-6779-5p hsa-miR-1827 hsa-miR-3132 hsa-miR-450a-1-3p hsa-miR-7705 hsa-miR-5186 hsa-miR-186-5p hsa-miR-5692a
hsa-miR-197-5p hsa-miR-6812-5p hsa-miR-8070 hsa-miR-1229-5p hsa-miR-6516-5p hsa-miR-6851-5p hsa-miR-1273h-5p hsa-miR-1288-5p hsa-miR-1228-5p hsa-miR-6788-5p hsa-miR-6765-3p hsa-miR-550a-3-5p hsa-miR-342-5p hsa-miR-3689d hsa-miR-6134 hsa-miR-6747-3p hsa-miR-6513-5p hsa-miR-4722-3p hsa-miR-3149 hsa-miR-6088 hsa-miR-7160-5p hsa-miR-6785-5p hsa-miR-3663-5p hsa-miR-1271-3p hsa-miR-590-3p
hsa-miR-4478 hsa-miR-30b-3p hsa-miR-6891-3p hsa-miR-4651 hsa-miR-4683 hsa-miR-6799-5p hsa-miR-3913-5p hsa-miR-1976 hsa-miR-124-3p hsa-miR-6500-5p hsa-miR-383-3p hsa-miR-6499-3p hsa-miR-550a-5p hsa-miR-6880-5p hsa-miR-6072 hsa-miR-940 hsa-miR-485-5p hsa-miR-660-3p hsa-miR-4537 hsa-miR-4794 hsa-miR-335-5p hsa-miR-625-3p hsa-miR-3929 hsa-miR-3689b-3p hsa-miR-1292-3p
